Organism: Danio rerio
Source: Alliance of Genome Resources disease annotations
Evidence codes: IEA electronic annotation

Associated genes (1):
- pdgfra (platelet-derived growth factor receptor, alpha polypeptide): marker via orthology, IEA based on PDGFRA (Hsa)

Disease: brain stem glioma
A brain stem cancer that is characterized by mass lesion of the brainstem, associated cranial nerve nuclei and long tracts, has material basis in abnormally proliferating cells, derives from glial cells.
Identifier: DOID:4202
Synonyms: brainstem neuroglial tumor
Parent terms: is a brain glioma; is a high grade glioma; is a brain stem cancer
